microRNA set: single fertilization (GO:0007338)
Species: Mus musculus
Database: miEAA, GO Annotations indirect mature

microRNAs (88):
mmu-let-7a-5p, mmu-miR-10a-5p, mmu-miR-10b-5p, mmu-miR-122-5p, mmu-miR-124-3p, mmu-miR-1264-3p, mmu-miR-126a-3p, mmu-miR-133b-3p, mmu-miR-136-5p, mmu-miR-139-5p, mmu-miR-145a-5p, mmu-miR-146b-5p, mmu-miR-149-5p, mmu-miR-15a-5p, mmu-miR-181a-5p, mmu-miR-192-5p, mmu-miR-1953, mmu-miR-204-5p, mmu-miR-211-5p, mmu-miR-23b-3p, mmu-miR-24-3p, mmu-miR-26a-5p, mmu-miR-27b-3p, mmu-miR-298-5p, mmu-miR-3057-3p,
mmu-miR-3082-5p, mmu-miR-3089-5p, mmu-miR-3090-3p, mmu-miR-3100-5p, mmu-miR-3106-5p, mmu-miR-324-3p, mmu-miR-326-3p, mmu-miR-329-3p, mmu-miR-330-5p, mmu-miR-338-5p, mmu-miR-340-5p, mmu-miR-344d-3p, mmu-miR-344e-3p, mmu-miR-3475-3p, mmu-miR-362-3p, mmu-miR-369-3p, mmu-miR-374b-5p, mmu-miR-374c-5p, mmu-miR-376b-3p, mmu-miR-381-3p, mmu-miR-384-3p, mmu-miR-3971, mmu-miR-410-3p, mmu-miR-425-5p, mmu-miR-450b-3p,
mmu-miR-451a, mmu-miR-465a-3p, mmu-miR-465b-3p, mmu-miR-465c-3p, mmu-miR-466b-3p, mmu-miR-466c-3p, mmu-miR-466d-5p, mmu-miR-466f-3p, mmu-miR-466i-5p, mmu-miR-466k, mmu-miR-466l-3p, mmu-miR-466l-5p, mmu-miR-466n-5p, mmu-miR-466p-3p, mmu-miR-466q, mmu-miR-467f, mmu-miR-493-3p, mmu-miR-503-5p, mmu-miR-5113, mmu-miR-5114, mmu-miR-5133, mmu-miR-539-3p, mmu-miR-541-5p, mmu-miR-542-5p, mmu-miR-546,
mmu-miR-669a-5p, mmu-miR-669c-3p, mmu-miR-669f-3p, mmu-miR-669f-5p, mmu-miR-669l-5p, mmu-miR-669m-3p, mmu-miR-669p-5p, mmu-miR-692, mmu-miR-705, mmu-miR-758-3p, mmu-miR-7b-5p, mmu-miR-9-5p, mmu-miR-96-5p
